Organism: Mus musculus
Source: Gene Ontology annotations
Aspect: cellular component
Evidence codes: IDA direct assay; IEA electronic annotation; ISO sequence orthology

Genes annotated directly (7):
- Irgc (immunity related GTPase cinema): located in, IDA PMID:37195149; ISO
- Hsp90aa1 (heat shock protein 90, alpha (cytosolic), class A member 1): located in, ISO; IEA
- Ppp3cc (protein phosphatase 3, catalytic subunit, gamma isoform): located in, IDA (part of sperm) PMID:34446558
- Ak2 (adenylate kinase 2): located in, IDA (part of sperm) PMID:16790685
- Ppp3r2 (protein phosphatase 3, regulatory subunit B, alpha isoform (calcineurin B, type II)): located in, IDA (part of sperm) PMID:34446558
- Spata33 (spermatogenesis associated 33): located in, IDA PMID:33087875; IDA (part of sperm) PMID:34446558
- Gk2 (glycerol kinase 2): located in, IDA PMID:28852571

GO term: sperm mitochondrial sheath
The tightly packed helical sheath of ATP-producing mitochondria restricted to the midpiece of the sperm flagellum.
Identifier: GO:0097226
Parent terms: is a cellular anatomical structure; part of sperm midpiece
